Gene set: Multiple Myeloma
Species: Homo sapiens
Database: Enrichr library MAGMA Drugs and Diseases
Set type: genes mapped to variants associated with a trait
Resource: https://github.com/nybell/drugsets/tree/main/DATA/GENESETS

Genes (84):
- PSMD9 (proteasome 26S subunit, non-ATPase 9)
- PSMA2 (proteasome 20S subunit alpha 2)
- PSME1 (proteasome activator subunit 1)
- NOTCH1 (notch receptor 1)
- PSMB2 (proteasome 20S subunit beta 2)
- HSPB2 (heat shock protein family B (small) member 2)
- PLG (plasminogen)
- DDIT3 (DNA damage inducible transcript 3)
- PSMB9 (proteasome 20S subunit beta 9)
- NFKB2 (nuclear factor kappa B subunit 2)
- PIK3CA (phosphatidylinositol-4,5-bisphosphate 3-kinase catalytic subunit alpha)
- PSMA8 (proteasome 20S subunit alpha 8)
- PSME3 (proteasome activator subunit 3)
- PSMC2 (proteasome 26S subunit, ATPase 2)
- PSMC5 (proteasome 26S subunit, ATPase 5)
- SEM1 (SEM1 26S proteasome subunit)
- PSMD7 (proteasome 26S subunit, non-ATPase 7)
- PSMD5 (proteasome 26S subunit, non-ATPase 5)
- PLAT (plasminogen activator, tissue type)
- RB1 (RB transcriptional corepressor 1)
- TP53 (tumor protein p53)
- AR (androgen receptor)
- KRAS (KRas proto-oncogene, GTPase)
- PSMD1 (proteasome 26S subunit, non-ATPase 1)
- CTSB (cathepsin B)
- PSMB6 (proteasome 20S subunit beta 6)
- CCND1 (cyclin D1)
- RELA (RELA proto-oncogene, NF-kB subunit)
- PSMD6 (proteasome 26S subunit, non-ATPase 6)
- PSMD2 (proteasome 26S subunit ubiquitin receptor, non-ATPase 2)
- PSMD14 (proteasome 26S subunit, non-ATPase 14)
- PSME4 (proteasome activator subunit 4)
- PSMA3 (proteasome 20S subunit alpha 3)
- CTSL (cathepsin L)
- PSMD11 (proteasome 26S subunit, non-ATPase 11)
- GATA2 (GATA binding protein 2)
- PSMB4 (proteasome 20S subunit beta 4)
- CTLA4 (cytotoxic T-lymphocyte associated protein 4)
- PSMB8 (proteasome 20S subunit beta 8)
- FLT3 (fms related receptor tyrosine kinase 3)
- HSPA4 (heat shock protein family A (Hsp70) member 4)
- PSMF1 (proteasome inhibitor subunit 1)
- PSMA7 (proteasome 20S subunit alpha 7)
- PSMB7 (proteasome 20S subunit beta 7)
- PSMD10 (proteasome 26S subunit, non-ATPase 10)
- PSMB10 (proteasome 20S subunit beta 10)
- PSMD8 (proteasome 26S subunit, non-ATPase 8)
- PSMA6 (proteasome 20S subunit alpha 6)
- PRSS2 (serine protease 2)
- NFKB1 (nuclear factor kappa B subunit 1)
- F2 (coagulation factor II, thrombin)
- PSMC3 (proteasome 26S subunit, ATPase 3)
- PSMB5 (proteasome 20S subunit beta 5)
- PSMB11 (proteasome subunit beta 11)
- E2F1 (E2F transcription factor 1)
- PSMC1 (proteasome 26S subunit, ATPase 1)
- BCL2 (BCL2 apoptosis regulator)
- ADRM1 (ADRM1 26S proteasome ubiquitin receptor)
- XIAP (X-linked inhibitor of apoptosis)
- PSMC4 (proteasome 26S subunit, ATPase 4)
- PSMD3 (proteasome 26S subunit, non-ATPase 3)
- CAPN1 (calpain 1)
- NFE2L2 (NFE2 like bZIP transcription factor 2)
- PRSS1 (serine protease 1)
- FGFR3 (fibroblast growth factor receptor 3)
- KLK4 (kallikrein related peptidase 4)
- PSMC3IP (PSMC3 interacting protein)
- BCL2L2 (BCL2 like 2)
- BDNF (brain derived neurotrophic factor)
- PSMC6 (proteasome 26S subunit, ATPase 6)
- F12 (coagulation factor XII)
- PRSS3 (serine protease 3)
- PSMA5 (proteasome 20S subunit alpha 5)
- PSMD12 (proteasome 26S subunit, non-ATPase 12)
- PMAIP1 (phorbol-12-myristate-13-acetate-induced protein 1)
- PSMA1 (proteasome 20S subunit alpha 1)
- PSME2 (proteasome activator subunit 2)
- PSMA4 (proteasome 20S subunit alpha 4)
- PRB2 (proline rich protein BstNI subfamily 2)
- PSMB3 (proteasome 20S subunit beta 3)
- PSMD4 (proteasome 26S subunit ubiquitin receptor, non-ATPase 4)
- PSMB1 (proteasome 20S subunit beta 1)
- PSMD13 (proteasome 26S subunit, non-ATPase 13)
- BAX (BCL2 associated X, apoptosis regulator)
